Organism: Homo sapiens
Source: miEAA, miRBase Seed family mature

microRNAs (1):
hsa-miR-375-3p

microRNA set: UUGUUCG
